Compound: PD135793
Species: Homo sapiens
Database: Probes & Drugs

Targets (5):
- PLAT (plasminogen activator, tissue type): biochemical pActivity 5.1
- PLAU (plasminogen activator, urokinase): covalent; biochemical pActivity 7.8
- PLG (plasminogen): biochemical pActivity 5.18
- F10 (coagulation factor X): biochemical pActivity 4.1
- F2 (coagulation factor II, thrombin): biochemical pActivity 4.61
